Set: transition metal ion binding (GO:0046914)
Species: Saccharomyces cerevisiae
Database: YeastEnrichr library GO Molecular Function 2018
Set type: genes annotated to a Gene Ontology molecular function

Genes (48):
AAP1, APE2, CAR1, CCC2, CCS1, CDD1, CMC1, COX11, COX19, COX4, CUP1-1, CUP1-2, CUP2, DSS4, FBA1, FOL2, GRX6, GUD1, HAA1, HEM2, HOT13, ISA1, ISA2, KTI11, MAC1,
MRE11, NBP35, NCE103, NEL1, NFU1, OLE1, PCA1, PEF1, PPR1, RAD14, RLI1, RPB10, RPC10, RPS29A, RPS29B, RRP40, SCO1, SEC23, SOD1, TMA108, VPS29, YFR018C, ZAP1
